vacuole inheritance (GO:0000011)
Saccharomyces cerevisiae, YeastEnrichr library GO Biological Process 2018

Set type: genes annotated to a Gene Ontology biological process

Genes (18):
VPS21, VAC17, MYO2, VPS9, VPS3, PEP12, TRX1, STE20, PEP7, VAC8, YPT7, TPM1, TRX2, VPS15, CLA4, TPM2, VPS45, ACT1
